feeding behavior
Bos taurus, Gene Ontology annotations

Behavior associated with the intake of food.

Identifier: GO:0007631
Synonyms: behavioral response to food; behavioural response to food; feeding behaviour
Parent terms: is a behavior
Child terms with annotated genes: adult feeding behavior (4); eating behavior (7); drinking behavior (3)
Aspect: biological process
Evidence codes: IBA biological aspect of ancestor; IDA direct assay; IEA electronic annotation

Genes annotated directly (1):
- INS (insulin): involved in, IDA (happens during lactation) PMID:9361208

Genes annotated directly: involved in, IEA (7):
- HCRTR2 (hypocretin receptor 2)
- MRAP2 (melanocortin 2 receptor accessory protein 2)
- STRA6 (signaling receptor and transporter of retinol STRA6)
- HCRT (hypocretin neuropeptide precursor)
- A0AAA9SBU1
- GPR83 (G protein-coupled receptor 83)
- HCRTR1 (hypocretin receptor 1)

Genes annotated directly: involved in, IBA (7):
- NPB (neuropeptide B)
- NPY (neuropeptide Y)
- PPY (pancreatic polypeptide)
- PRLH (prolactin releasing hormone)
- PRLHR (prolactin releasing hormone receptor)
- PYY (peptide YY)
- PYY2 (seminalplasmin)

Further genes annotated to more specific terms (12):
GDF15, STAT3, CNTN2, EN1, CARTPT, CCK, BSX, AGRP, GFRAL, TMEM63B, APLN, LEP
